regulation of fatty acid transport (GO:2000191)
Mus musculus, miEAA, GO Annotations indirect mature

microRNAs (1):
- mmu-miR-34b-5p
